Organism: Homo sapiens
Source: Harmonizome dataset TISSUES Text-mining Tissue Protein Expression Evidence Scores
Set type: tissue
Association: protein-tissue associations from automated text-mining of biomedical literature
Measurement: association by text-mining

Genes (706):
TPM1, MAPT, TTN, RAD51, GSN, NEB, PFN4, SEPTIN5, PFN2, PFN1, CALD1, FMN1, TNNT2, DES, DNAH8, BFSP2, SEPTIN7, NEFM, PHF1, NEFH, GFAP, POTEI, RAD52, ACT, POTEF,
MYBPC2, VCL, CALM2, CALM3, CALM1, MYBPC3, MYLK, ACTG2, MYO5A, TNNI3, TMOD4, TMOD1, DNM2, ACTA2, MYL12A, MAP2, MGAM, FSCN1, ACTA1, TPM2, ACTG1, FN1, MAP4, CARMIL1, MYOM2,
YWHAQ, TPR, KRT8, PLS1, VASP, SYNM, DSP, WAS, CHMP4B, CHMP4A, KRT81, FSCN2, LAMB3, FSCN3, ACTB, KRT18, NEBL, BFSP1, KRT86, MND1, COL17A1, PHF6, PABPN1, DIAPH3, RANBP2,
SEPTIN6, SEPTIN9, TPM3, CRYAB, DMC1, TMSB4X, DCTN1, CDK5, SEPTIN11, MSH6, ACTR2, VPS4A, TMOD3, GSK3B, CDH23, COBL, LARP6, KRT14, CFL2, COL7A1, GAN, SEPTIN12, FLG, DNASE1, CDC42,
PCDH15, LAMC2, MPG, CTTN, NEXN, CHMP3, TUBA1A, NUP153, KRT1, TNNI1, MYO6, ENO2, TNNT1, TNNT3, LYZ, NFYB, PTPA, JUP, MYH6, EPB41, RECQL5, NUMA1, NUP214, ANLN, DMD,
INA, RAD54B, BRCA2, ALPG, TWF2, CHMP6, ALPP, ALPL, TEKT2, CTPS1, OGT, SEPTIN3, PSMC3IP, TPM4, RGPD3, JMY, ZP1, HAP1, MYL2, MYH9, MYO1B, NES, VIM, WDR1, SMARCA4,
MYO1A, TNNI2, INF2, MYO10, MAP1B, SNCB, PRNP, MYPN, KBTBD13, WHAMM, PHF12, KRT9, APOE, XRCC4, ANK1, ZP4, MITD1, FLII, MYOZ1, HELQ, APP, SEPTIN2, MYOT, TBCCD1, SCAMP3,
TCAP, TTBK1, MYBPH, UTRN, KRT5, PPL, LMOD3, SYP, SMARCA2, PXN, KRT10, CSN1S1, PPP1R12A, DMTN, DCN, ANKK1, NGF, EZR, MAVS, MYO1C, F2, ARPC2, NHEJ1, ZP2, FTL,
FTH1, GC, FHOD1, ALB, NT5C1B, PSEN1, ACP3, CORO1B, CDH1, SMARCA1, RAD54L, KRT16, F8, RDM1, FLNA, NUP98, ZYX, ACTN2, MYH11, ELN, MYLK3, CD44, PPP1R18, CALCA, NID1,
CFL1, LMNB2, FLNC, RAC1, KRT6A, FMN2, TEKT4, ASPDH, MB, LGTN, TRIP10, SRRM1, SEPTIN14, TRIP12, RAC3, SEPTIN8, UNC45B, RDX, ACTC1, EMD, ACTR1A, SRC, CAPZB, MSN, TAC1,
MYL6, ZNF335, CRYGS, MYBPC1, TCHH, IGKV1-17, RIGI, CHMP2A, SLIRP, MAPRE1, KRT7, C16orf82, BGN, KRTAP8-1, SDSL, MYH1, MYOM1, SDC2, RARA, TEKT1, MYL3, PARG, TSPO, FMNL1, TMEM114,
SPIRE1, MYPOP, LMNA, S100A4, FMNL3, MYH2, RHOF, LBR, MBTPS2, SYCP2L, HSPA4, WASH7P, DBN1, GUSB, WASHC1, CSNK2A1, DST, ESPN, TRPV1, RAD51AP1, KDELR1, WASH6P, DCTN2, INS, SALL4,
CD99, LAMA3, DIAPH2, CA2, CACTIN, DSG1, KNG1, MEFV, DNM1L, MYO1E, SNCAIP, KAT2B, PLEC, FBN2, MBP, TJP1, ATP11A, MYL9, MFAP2, BAIAP2, DSTN, MCM8, PCNA, PFKM, CDK1,
ITGB4, TGM1, SAP30, MYOM3, CASP3, CRYBB1, VILL, NUP62, TEKT3, MAPK13, LIG4, GLUL, KRT19, RANGAP1, HTRA1, TTR, ANKRD2, EFHC2, HSF4, VWF, LMNB1, EXO1, XPO1, CDH2, SNRNP40,
PAK1, AKT1, HNRNPDL, NUP107, RAD51C, CBS, B3GAT1, USP9X, SYN1, RNASE1, ZP3, KIF1A, CRYBG1, ROCK1, COA8, RAD18, CD2AP, EEF1A1, ANXA2, ITGA6, NDUFA12, MFN2, SNCG, PLK1, FBN1,
PKN1, CNN1, TNC, MMUT, HNRNPC, NCKIPSD, SMTN, AATF, MYOD1, AURKB, XRCC3, CASP6, NMS, NPS, TNF, XRCC2, SPATA22, DNAJB1, ROCK1P1, HSPD1, ACAN, MARCKSL1, MFN1, UBE2V2, MARCKS,
PLAT, BRWD1, MATN1, AIF1, SYCP1, CAST, RD3, FGF2, CAV1, TEKT5, KRT6C, IFIH1, FOS, SYNPO2, RNASEH2A, PES1, PPBPP1, LIMA1, CRYAA, ZNF197, CD34, GLE1, AMPH, EIF6, PLS3,
POLL, LAMP1, NDUFB11, KITLG, CXCL17, MMP2, RAB11FIP3, LMOD2, SEPTIN4, CRYBB2, CLPX, TOP1, CTSL, MMP9, SSNA1, DEDD2, DEDD, ALYREF, ACHE, PRC1, WASL, HSPA9, TUBA3D, RBFOX3, SOD2,
SEPTIN1, EIF3G, PLN, TMSB10, CAPG, CHGA, RAB9A, JUN, TECTB, OCLN, SLC3A2, CD79A, SH3GLB2, MRE11, EEF2, S100B, LATS1, ACTR3, DDX47, BAG2, TSGA10, TUBA3C, CIB3, KRT39, OPRM1,
PALB2, OTUB2, MYO9B, WRNIP1, EPS8, PAK3, KRT17, CAT, CDC42EP4, LTF, USH1G, JMJD6, CDC14A, FABP9, MARCHF7, CAPN3, PTMS, HSPA8, ASIC3, KRT6B, ARL8B, TRIM32, PPP1R14A, GAPDH, FTCD,
GSK3A, CRYBB3, USP13, SST, GNB4, DHRS2, DBR1, TNFRSF14, AMPD3, OOSP1, ACTN1, SVIL, RCSD1, PIN1, TRIM24, ARHGAP1, SNORA29, SPTB, TP53, DNMT3L, CRYBA2, PHACTR4, CPAMD8, NBPF1, CRADD,
ARPP21, YME1L1, NEFL, MYO9A, CASQ1, MYO7A, CHMP4C, CSRP3, PLIN4, PDYN, KRT13, HSPB1, ITGB1, SNCA, DHX40, GREM2, GRXCR1, SMTNL1, CDC42EP3, SYNPO, RPS16, OPCML, NUP93, FUZ, GMEB1,
SPAST, RAC2, DNAH9, PALLD, POMC, CTTNBP2, RTF1, RNF115, KRT20, SRF, RNF135, PSTPIP1, CS, PPT2, CAPN2, ITGA2, AMPD2, CDCA4, PRPF40B, EEF1A1P6, SRPX, CASP8, MASP1, CILK1, LORICRIN,
CRYBA4, EVL, PCLO, NXF1, TNS1, RANBP1, BCHE, ATF3, IL1B, NUTF2, ILK, IVL, ITGB8, TAGLN, PELO, SET, PCNT, BCS1L, MPRIP, RANBP10, KRT2, MYOG, CLEC3A, RPIA, BDNF,
HDAC6, MYH7, RAP2B, RAB1B, TANC1, SNX9, FYN, LAMB2, SAR1A, DDX19B, KIF5B, ARF3, CTSS, ETV7, CNR1, ARHGAP8, RTKN, PKM, LCMT2, CDC42EP5, CD68, LUM, SCIN, WARS1, BLOC1S2,
SNX3, RTP1, WRAP73, PPP1R9B, HDX, ARHGEF18, SEBOX, PDHX, EXOC6B, CSH1, CLEC2B, OBSCN, TENT5D, CLEC10A, CLASP1, AMPD1, THY1, HSP90AA1, PPP1R12C, IDH2, ARPC1A, GLB1, CASQ2, BAIAP2L1, B2M,
PTPN3, DRC4, CTSD, TPPP, FADD, NEURL1, MEI1, CSH2, CSPG5, MARS1, GOLPH3, ZNF346, NF2, CSNK1D, TGFBI, LDB3, CA4, DIXDC1, FRY, MYH13, TNFRSF1A, CLIP1, CEP135, SYNE3, HTT,
SMN1, BANF1, RPL22, STMN1, TP53INP1, ATP12A, NPEPPS, ADORA1, GNPDA1, AQP4, ATP4A, TMOD2, CCIN, NME6, GJA8, PRDX6, PARP1, SERPINE2, EIF2AK3, SP6, PLEK, UNK, CLPP, TAGAP, SIN3B,
TRPA1, MNS1, SCGB2A1, SERPINB8, ACP2, PLEKHB1

Gene list: filament
Part of the stamen in a flower that supports the anther. A chainlike series of cells, as in many algae. (BRENDA Tissue and Enzyme Source Ontology, BTO_0000463)
